Organism: Homo sapiens
Source: miEAA, GO Annotations indirect mature

microRNAs (16):
- hsa-miR-335-5p
- hsa-miR-675-5p
- hsa-miR-1911-3p
- hsa-miR-6753-5p
- hsa-miR-4466
- hsa-miR-4767
- hsa-miR-1972
- hsa-miR-6721-5p
- hsa-miR-211-3p
- hsa-miR-6760-3p
- hsa-miR-7112-3p
- hsa-miR-7113-5p
- hsa-miR-6816-3p
- hsa-miR-1208
- hsa-miR-1252-5p
- hsa-miR-7112-5p

microRNA set: positive regulation of protein localization to spindle pole body (GO:1902365)
